GO term: Slx1-Slx4 complex
Species: Sus scrofa
Database: Gene Ontology annotations
Description: A heterodimeric protein complex that possesses an endonuclease activity that specifically cleaves certain types of branched DNA structures; because such structures often form during the replication ribosomal DNA (rDNA) repeats, the complex plays a role in the maintenance of rDNA. The subunits are known as Slx1 and Slx 4 in budding and fission yeasts, and are conserved in eukaryotes.
Identifier: GO:0033557
Parent terms: is a nuclear protein-containing complex; part of nuclear chromosome
Aspect: cellular component
Evidence codes: IBA biological aspect of ancestor; IEA electronic annotation

Genes annotated directly (2):
- SLX4 (SLX4 structure-specific endonuclease subunit): part of, IEA; IBA
- SLX1A (structure-specific endonuclease subunit SLX1A): part of, IEA; IBA
